Organism: Homo sapiens
Source: Harmonizome dataset Sanger Dependency Map Cancer Cell Line Proteomics
Set type: cell line
Association: gene-cell line associations by differential expression of genes across cell lines
Measurement: protein expression by mass spectrometry

Higher abundance (97):
ACBD5, ANAPC16, ANKLE2, ARCN1, CASK, CCDC102A, CEP57, CLINT1, CNN2, COL1A1, COL2A1, COXFA4L3, CUL4B, CWF19L1, DNM1P26, DYNLL1P7, EFNB1, EHBP1L1, EMC8, ENO2, EXOC7, FAM114A1, FAT1, FBLN2, FMR1,
FN1, GLB1, GLIPR2, GMDS, GPX7, HDAC4, HDLBP, HINT3, HNRNPLL, IGHG3, IMPACT, INTS12, IQSEC1, KANK2, LNPEP, LPP, LRCH1, LRRC8A, MAPK15, MED10, MIA2, MYL6, NAA38, NR2C2, NUP160,
NVL, PALLD, PALM2AKAP2, PDRG1, PHLDB2, POF1B, PPDPF, PPFIBP1, PPM1L, PPP2R5C, PREP, PTPRG, RABGAP1L, REXO2, RHOB, RPL10, RPL24, RPS12, RPS29, SCG2, SCGN, SERPINE2, SERPINF1, SH3GLB1, SKA3,
SKI, SLC12A2, SLC25A4, SLK, SMAP1, SPTBN2, STARD7, STT3B, STUB1, STX7, SUPT4H1, TAGLN, TAGLN3, TLN2, TPD52L1, TPM1, TPM2, UBQLN2, XPOT, ZBTB7A, ZC3H11A, ZCCHC8

Lower abundance (98):
- SCLY (selenocysteine lyase)
- SIRT3 (sirtuin 3)
- IRS4 (insulin receptor substrate 4)
- PEX3 (peroxisomal biogenesis factor 3)
- L1RE1
- METTL1 (methyltransferase 1, tRNA methylguanosine)
- POLR2B (RNA polymerase II subunit B)
- ACSL4 (acyl-CoA synthetase long chain family member 4)
- CLPTM1L (CLPTM1 like)
- TAF7 (TATA-box binding protein associated factor 7)
- PPP1R9A (protein phosphatase 1 regulatory subunit 9A)
- SLC4A7 (solute carrier family 4 member 7)
- FBLL1 (fibrillarin like rRNA 2'-O-methyltransferase 1)
- DKC1 (dyskerin pseudouridine synthase 1)
- SPATS2L (spermatogenesis associated serine rich 2 like)
- DNAH6 (dynein axonemal heavy chain 6)
- ACY1 (aminoacylase 1)
- EPS8 (EGFR pathway substrate 8, signaling adaptor)
- CMTR1 (cap methyltransferase 1)
- CRTC1 (CREB regulated transcription coactivator 1)
- C15orf40 (chromosome 15 open reading frame 40)
- CAV1 (caveolin 1)
- POLR3B (RNA polymerase III subunit B)
- PPT2 (palmitoyl-protein thioesterase 2)
- OPLAH (5-oxoprolinase, ATP-hydrolysing)
- LOC105371061
- DRC11 (dynein regulatory complex subunit 11)
- ACADM (acyl-CoA dehydrogenase medium chain)
- RAB4A (RAB4A, member RAS oncogene family)
- MED1 (mediator complex subunit 1)
- VPS45 (vacuolar protein sorting 45 homolog)
- GNL3 (G protein nucleolar 3)
- RBM15 (RNA binding motif protein 15)
- DHX38 (DEAH-box helicase 38)
- NDUFB4 (NADH:ubiquinone oxidoreductase subunit B4)
- SIX1 (SIX homeobox 1)
- NUP37 (nucleoporin 37)
- EMG1 (EMG1 N1-specific pseudouridine methyltransferase)
- NCBP1 (nuclear cap binding protein subunit 1)
- PTRHD1 (peptidyl-tRNA hydrolase domain containing 1)
- BNIP3 (BCL2 interacting protein 3)
- NME7 (NME/NM23 family member 7)
- PRPF19 (pre-mRNA processing factor 19)
- SF3B5 (splicing factor 3b subunit 5)
- NUP107 (nucleoporin 107)
- CAPZA1 (capping actin protein of muscle Z-line subunit alpha 1)
- RIF1 (replication timing regulatory factor 1)
- RBM12B (RNA binding motif protein 12B)
- GCDH (glutaryl-CoA dehydrogenase)
- ADAMTS12 (ADAM metallopeptidase with thrombospondin type 1 motif 12)
- MICAL1 (microtubule associated monooxygenase, calponin and LIM domain containing 1)
- NUP133 (nucleoporin 133)
- MAD2L2 (mitotic arrest deficient 2 like 2)
- ZMYM3 (zinc finger MYM-type containing 3)
- SREK1 (splicing regulatory glutamic acid and lysine rich protein 1)
- LOC105373349 (uncharacterized LOC105373349)
- ANAPC7 (anaphase promoting complex subunit 7)
- GLMN (glomulin)
- LOC105369341 (uncharacterized LOC105369341)
- AHRR (aryl hydrocarbon receptor repressor)
- GRAMD1C (GRAM domain containing 1C)
- DDX31 (DEAD-box helicase 31)
- MRPL16 (mitochondrial ribosomal protein L16)
- ACSF2 (acyl-CoA synthetase family member 2)
- CD59 (CD59 molecule (CD59 blood group))
- UBR7 (ubiquitin protein ligase E3 component n-recognin 7)
- DIAPH3 (diaphanous related formin 3)
- SAFB2 (scaffold attachment factor B2)
- GLE1 (GLE1 RNA export mediator)
- CPSF1 (cleavage and polyadenylation specific factor 1)
- POLRMT (RNA polymerase mitochondrial)
- RBM4 (RNA binding motif protein 4)
- TOR1A (torsin family 1 member A)
- PTK7 (protein tyrosine kinase 7 (inactive))
- PRKDC (protein kinase, DNA-activated, catalytic subunit)
- LOC105374608 (uncharacterized LOC105374608)
- SLC6A3 (solute carrier family 6 member 3)
- ACOX1 (acyl-CoA oxidase 1)
- HAX1 (HCLS1 associated protein X-1)
- DECR2 (2,4-dienoyl-CoA reductase 2)
- MCDR3 (macular dystrophy, retinal 3)
- TRMT61A (tRNA methyltransferase 61A)
- DCLK1 (doublecortin like kinase 1)
- CSTF2T (cleavage stimulation factor subunit 2 tau variant)
- KIAA1671 (KIAA1671)
- CHMP1B (charged multivesicular body protein 1B)
- CCDC93 (CCC complex scaffolding subunit CCDC93)
- YY1 (YY1 transcription factor)
- NHP2 (NHP2 ribonucleoprotein)
- AHCTF1 (AT-hook containing transcription factor 1)
- SFXN4 (sideroflexin 4)
- TMEM201 (transmembrane protein 201)
- DNAJB2 (DnaJ heat shock protein family (Hsp40) member B2)
- MAN2B1 (mannosidase alpha class 2B member 1)
- TPP1 (tripeptidyl peptidase 1)
- HMGN4 (high mobility group nucleosomal binding domain 4)
- PTPN1 (protein tyrosine phosphatase non-receptor type 1)
- RAB3GAP2 (RAB3 GTPase activating non-catalytic protein subunit 2)

Gene list: SNU-C2B
cell line derived from Colorectal Carcinoma Tumour (Cell Model Passports, SIDM00781)
Link: https://cellmodelpassports.sanger.ac.uk/passports/SIDM00781
